Cell type: Cancer cell, Lung, Lung Adenocarcinoma
Species: Homo sapiens
Database: CellMarker 2.0
Cell Ontology: CL:0001064
Papers: P2RX7B is a new theranostic marker for lung adenocarcinoma patients. Theranostics 2020 (PMID 33042257) | ERO1L promotes IL6/sIL6R signaling and regulates MUC16 expression to promote CA125 secretion and the metastasis of lung cancer cells. Cell death & disease 2020 (PMID 33056994) | Single-cell transcriptome atlas of lung adenocarcinoma featured with ground glass nodules. Cell discovery 2020 (PMID 33083004) | Functional characterization of SMARCA4 variants identified by targeted exome-sequencing of 131,670 cancer patients. Nature communications 2020 (PMID 33144586) | Single-cell profiling of tumor heterogeneity and the microenvironment in advanced non-small cell lung cancer. Nature communications 2021 (PMID 33953163) | Resolving the Spatial and Cellular Architecture of Lung Adenocarcinoma by Multiregion Single-Cell Sequencing. Cancer discovery 2021 (PMID 33972311)
Tissue: Lung
Condition: Lung Adenocarcinoma

Marker genes (12):
- CEACAM5 (CEA cell adhesion molecule 5): experiment (PMID 33972311)
- MUC16 (mucin 16, cell surface associated): reported as CA125; experiment (PMID 33056994)
- EPCAM (epithelial cell adhesion molecule): experiment (PMID 33083004)
- NKX2-1 (NK2 homeobox 1): reported as TTF-1; experiment (PMID 33953163)
- SMARCA4 (SWI/SNF related BAF chromatin remodeling complex subunit ATPase 4): experiment (PMID 33144586)
- EGFR (epidermal growth factor receptor): experiment (PMID 33144586)
- ALK (ALK receptor tyrosine kinase): experiment (PMID 33144586)
- RET (ret proto-oncogene): experiment (PMID 33144586)
- NAPSA (napsin A aspartic peptidase): experiment (PMID 33953163)
- ROS1 (ROS proto-oncogene 1, receptor tyrosine kinase): experiment (PMID 33144586)
- P2RX7B: experiment (PMID 33042257)
- MET (MET proto-oncogene, receptor tyrosine kinase): experiment (PMID 33144586)
